glycogen storage disease III
Homo sapiens, GenCC gene-disease validity submissions

Identifier: MONDO:0009291

Genes (1):
- AGL (amylo-alpha-1,6-glucosidase and 4-alpha-glucanotransferase): definitive (autosomal recessive, Ambry Genetics); definitive (autosomal recessive, ClinGen) PMID:1856189 PMID:2961257; strong (autosomal recessive, Genomics England PanelApp); strong (autosomal recessive, Labcorp Genetics (formerly Invitae)) PMID:8755644 PMID:19299494; 6 more
